PMC7566571-supp 075176.120 Supplemental Tables.xlsx-Supplemental Table S9-Up In KO Mice And Down In MSC Chond 1
Homo sapiens, Enrichr library Rummagene signatures

Study: PMC7566571
Set type: gene sets mined from supplementary tables of open-access papers
Resource: https://rummagene.com/

Labelled up (55):
- ANXA2 (annexin A2)
- ANXA2P2 (annexin A2 pseudogene 2)
- B4GALT5 (beta-1,4-galactosyltransferase 5)
- BCAR3 (BCAR3 adaptor protein, NSP family member)
- CAPG (capping actin protein, gelsolin like)
- CAST (calpastatin)
- CAV1 (caveolin 1)
- CCBE1 (collagen and calcium binding EGF domains 1)
- CDC42EP3 (CDC42 effector protein 3)
- CS (citrate synthase)
- DCBLD2 (discoidin, CUB and LCCL domain containing 2)
- DKK3 (dickkopf Wnt signaling pathway inhibitor 3)
- DOCK10 (dedicator of cytokinesis 10)
- EBF1 (EBF transcription factor 1)
- ELOVL6 (ELOVL fatty acid elongase 6)
- ENC1 (ectodermal-neural cortex 1)
- EPAS1 (endothelial PAS domain protein 1)
- ESM1 (endothelial cell specific molecule 1)
- FJX1 (four-jointed box kinase 1)
- FMNL2 (formin like 2)
- HMGA1 (high mobility group AT-hook 1)
- IGF2BP3 (insulin like growth factor 2 mRNA binding protein 3)
- IRS1 (insulin receptor substrate 1)
- ITGA3 (integrin subunit alpha 3)
- ITGB1 (integrin subunit beta 1)
- KCTD12 (potassium channel tetramerization domain containing 12)
- LGALS3BP (galectin 3 binding protein)
- LIMA1 (LIM domain and actin binding 1)
- MAP4K4 (mitogen-activated protein kinase kinase kinase kinase 4)
- MOXD1 (monooxygenase DBH like 1)
- MYOF (myoferlin)
- NINJ1 (ninjurin 1)
- NT5E (5'-nucleotidase ecto)
- NTM (neurotrimin)
- OLFML3 (olfactomedin like 3)
- PDGFRA (platelet derived growth factor receptor alpha)
- PGD (phosphogluconate dehydrogenase)
- PLAU (plasminogen activator, urokinase)
- PRRX1 (paired related homeobox 1)
- PRSS23 (serine protease 23)
- RAB32 (RAB32, member RAS oncogene family)
- RRAS2 (RAS related 2)
- S100A16 (S100 calcium binding protein A16)
- S100A4 (S100 calcium binding protein A4)
- SH3BP4 (SH3 domain binding protein 4)
- SLC14A1 (solute carrier family 14 member 1 (Kidd blood group))
- SPRY2 (sprouty RTK signaling antagonist 2)
- SQSTM1 (sequestosome 1)
- TJP1 (tight junction protein 1)
- TM4SF1 (transmembrane 4 L six family member 1)
- TNFAIP8 (TNF alpha induced protein 8)
- TPM1 (tropomyosin 1)
- VAT1 (vesicle amine transport 1)
- ZMIZ1 (zinc finger MIZ-type containing 1)
- ZSWIM4 (zinc finger SWIM-type containing 4)
